Relations of Homo sapiens PTCD2 in MSigDB transcription factor motif sets, through Pathway Commons

PTCD2 has its expression controlled by DDIT3.